# Congestive heart failure

Organism: Homo sapiens
Source: Human Phenotype Ontology gene annotations

The presence of an abnormality of cardiac function that is responsible for the failure of the heart to pump blood at a rate that is commensurate with the needs of the tissues or a state in which abnormally elevated filling pressures are required for the heart to do so. Heart failure is frequently related to a defect in myocardial contraction.

Genes with this phenotype in their diseases (270):
- SDHD: Sporadic pheochromocytoma/secreting paraganglioma (ORPHA:276621, occasional); Hereditary pheochromocytoma-paraganglioma (ORPHA:29072, occasional)
- GTPBP3: Combined oxidative phosphorylation defect type 23 (ORPHA:444013, occasional); combined oxidative phosphorylation defect type 23 (OMIM:616198, 1/12)
- GATA4: Atrial septal defect, ostium secundum type (ORPHA:99103, occasional)
- ACTC1: Familial isolated dilated cardiomyopathy (ORPHA:154, frequent); hypertrophic cardiomyopathy 11 (OMIM:612098, 1/14); dilated cardiomyopathy 1R (OMIM:613424); 1 more
- FKBP6: Williams syndrome (ORPHA:904, occasional)
- DSG2: Familial isolated dilated cardiomyopathy (ORPHA:154, frequent); dilated cardiomyopathy 1BB (OMIM:612877, 1/1)
- ADCY5: dyskinesia with orofacial involvement, autosomal dominant (OMIM:606703, occasional); Familial dyskinesia and facial myokymia (ORPHA:324588, occasional)
- SNAP29: CEDNIK syndrome (ORPHA:66631, occasional)
- MECP2: X-linked intellectual disability-psychosis-macroorchidism syndrome (ORPHA:3077, frequent)
- BAZ1B: Williams syndrome (ORPHA:904, occasional)
- MT-TV (mitochondrially encoded tRNA valine): MELAS syndrome (OMIM:540000)
- CHD6 (chromodomain helicase DNA binding protein 6): Hallermann-Streiff syndrome (ORPHA:2108, occasional)
- TRIP4: spinal muscular atrophy with congenital bone fractures 1 (OMIM:616866, 1/4)
- NF1: Hereditary pheochromocytoma-paraganglioma (ORPHA:29072, occasional)
- COL1A1: osteogenesis imperfecta type 2 (OMIM:166210)
- SDHB: Sporadic pheochromocytoma/secreting paraganglioma (ORPHA:276621, occasional); Hereditary pheochromocytoma-paraganglioma (ORPHA:29072, occasional)
- SPTBN1 (spectrin beta, non-erythrocytic 1): developmental delay, impaired speech, and behavioral abnormalities (OMIM:619475, 1/29)
- MT-TK: MELAS syndrome (OMIM:540000); Mitochondrial DNA-related cardiomyopathy and hearing loss (ORPHA:1349, frequent)
- TNNI3K: cardiac conduction disease with or without dilated cardiomyopathy 1 (OMIM:616117, occasional)
- IFIH1: Singleton-Merten syndrome 1 (OMIM:182250)
- PSEN1: Familial isolated dilated cardiomyopathy (ORPHA:154, frequent); dilated cardiomyopathy 1U (OMIM:613694, 1/3)
- PEX7: adult Refsum disease (OMIM:266500)
- EYA4: Sensorineural deafness with dilated cardiomyopathy (ORPHA:217622, very frequent); dilated cardiomyopathy 1J (OMIM:605362)
- SDHA: Familial isolated dilated cardiomyopathy (ORPHA:154, frequent); dilated cardiomyopathy 1GG (OMIM:613642, 11/15); Hereditary pheochromocytoma-paraganglioma (ORPHA:29072, occasional); 1 more
- DNMT3A: Sporadic pheochromocytoma/secreting paraganglioma (ORPHA:276621, occasional)
- PDE11A: Carney complex (ORPHA:1359, occasional)
- SF3B1: Acquired idiopathic sideroblastic anemia (ORPHA:75564, very rare)
- SEMA4D: Primary sclerosing cholangitis (ORPHA:171, occasional)
- BAG5: Familial isolated dilated cardiomyopathy (ORPHA:154, frequent); cardiomyopathy, dilated, 2F (OMIM:619747, 5/5)
- HADHB: Mitochondrial trifunctional protein deficiency (ORPHA:746, frequent)
- PRKAR1A: Carney complex, type 1 (OMIM:160980); Carney complex (ORPHA:1359, occasional); Familial atrial myxoma (ORPHA:615, occasional)
- PIK3CA: Capillary-lymphatic-venous malformation with segmental distribution (ORPHA:90308, occasional)
- CASR: Autosomal dominant hypocalcemia (ORPHA:428, occasional)
- CRYAB: Familial isolated dilated cardiomyopathy (ORPHA:154, frequent)
- PRKAG2: hypertrophic cardiomyopathy 6 (OMIM:600858, 4/8); lethal congenital glycogen storage disease of heart (OMIM:261740, 4/5)
- ATP6V1A: autosomal recessive cutis laxa type 2D (OMIM:617403, 1/3)
- FLNC: Familial isolated dilated cardiomyopathy (ORPHA:154, frequent); hypertrophic cardiomyopathy 26 (OMIM:617047, 6/8)
- RBCK1: polyglucosan body myopathy 1 with or without immunodeficiency (OMIM:615895, 1/3)
- NSMCE2: Seckel syndrome 10 (OMIM:617253)
- HLA-DRB1: Diffuse cutaneous systemic sclerosis (ORPHA:220393, occasional)
- MT-TL1: MELAS syndrome (OMIM:540000)
- TCF4: Primary sclerosing cholangitis (ORPHA:171, occasional)
- TRIM37: mulibrey nanism (OMIM:253250)
- LYZ (lysozyme): hereditary systemic amyloidosis 5 (OMIM:620658, 1/3)
- BMP2: hemochromatosis type 1 (OMIM:235200)
- PSEN2: Familial isolated dilated cardiomyopathy (ORPHA:154, frequent); dilated cardiomyopathy 1V (OMIM:613697, 3/18)
- FGFR3: severe achondroplasia-developmental delay-acanthosis nigricans syndrome (OMIM:616482, 1/3)
- STAT1: STAT1-related autoimmune enteropathy and endocrinopathy-susceptibility to chronic infections syndrome (ORPHA:391487, occasional)
- BUD23: Williams syndrome (ORPHA:904, occasional)
- DNM1L: encephalopathy, lethal, due to defective mitochondrial peroxisomal fission 1 (OMIM:614388, 2/2)
- GLB1: GM1 gangliosidosis type 1 (OMIM:230500)
- ENG: Hereditary hemorrhagic telangiectasia (ORPHA:774, occasional)
- LMNA: Familial isolated dilated cardiomyopathy (ORPHA:154, frequent); Hutchinson-Gilford progeria syndrome (OMIM:176670); Autosomal semi-dominant severe lipodystrophic laminopathy (ORPHA:280365, occasional); 7 more
- MYBPC3: Familial isolated dilated cardiomyopathy (ORPHA:154, frequent); hypertrophic cardiomyopathy 4 (OMIM:115197, 2/2); left ventricular noncompaction 10 (OMIM:615396, 1/6)
- STRADA: Polyhydramnios-megalencephaly-symptomatic epilepsy syndrome (ORPHA:500533, occasional)
- RRAGC: Long-Olsen-Distelmaier syndrome (OMIM:620609, 4/4)
- VCL: Familial isolated dilated cardiomyopathy (ORPHA:154, frequent); hypertrophic cardiomyopathy 15 (OMIM:613255, 2/2)
- COL1A2: osteogenesis imperfecta type 2 (OMIM:166210)
- TBL2: Williams syndrome (ORPHA:904, occasional)
- IL12B (interleukin 12B): Takayasu arteritis (ORPHA:3287, occasional)
- RPL3L: Familial isolated dilated cardiomyopathy (ORPHA:154, frequent)
- SCO2: cardioencephalomyopathy, fatal infantile, due to cytochrome c oxidase deficiency 1 (OMIM:604377, 4/5)
- MT-CO3: MELAS syndrome (OMIM:540000)
- GATA6: Atrial septal defect, ostium secundum type (ORPHA:99103, occasional)
- SCN5A: Familial isolated dilated cardiomyopathy (ORPHA:154, frequent); Isolated atrial standstill (ORPHA:1344, occasional); Hereditary progressive cardiac conduction defect (ORPHA:871, frequent)
- MT-TL2: MELAS syndrome (OMIM:540000)
- SCN1B: Hereditary progressive cardiac conduction defect (ORPHA:871, frequent)
- DAND5: visceral heterotaxy 13 (OMIM:621079, 1/1)
- PLN: Familial isolated dilated cardiomyopathy (ORPHA:154, frequent); dilated cardiomyopathy 1P (OMIM:609909, 12/20)
- XYLT1: autosomal recessive inherited pseudoxanthoma elasticum (OMIM:264800, very rare)
- SGCA: autosomal recessive limb-girdle muscular dystrophy type 2D (OMIM:608099, 1/1)
- FGD1: Aarskog-Scott syndrome (ORPHA:915, occasional)
- PRDM16: Familial isolated dilated cardiomyopathy (ORPHA:154, frequent); left ventricular noncompaction 8 (OMIM:615373, 1/3)
- BAG3 (BAG cochaperone 3): Familial isolated dilated cardiomyopathy (ORPHA:154, frequent); dilated cardiomyopathy 1HH (OMIM:613881, 10/23)
- FLNA: cardiac valvular dysplasia, X-linked (OMIM:314400)
- DMD: Familial isolated dilated cardiomyopathy (ORPHA:154, frequent); Duchenne muscular dystrophy (OMIM:310200); Symptomatic form of muscular dystrophy of Duchenne and Becker in female carriers (ORPHA:206546, very rare)
- NKX2-5 (NK2 homeobox 5): Hereditary progressive cardiac conduction defect (ORPHA:871, frequent); Atrial septal defect, ostium secundum type (ORPHA:99103, occasional)
- CEP19: obesity due to CEP19 deficiency (OMIM:615703)
- SCN4A: Hyperkalemic periodic paralysis (ORPHA:682, occasional)
- MT-TS2: MELAS syndrome (OMIM:540000)
- ATXN7 (ataxin 7): Spinocerebellar ataxia type 7 (ORPHA:94147, frequent)
- ABCC6: arterial calcification, generalized, of infancy, 1 (OMIM:208000, 1/2); autosomal recessive inherited pseudoxanthoma elasticum (OMIM:264800, very rare); arterial calcification, generalized, of infancy, 2 (OMIM:614473, 2/2)
- HNRNPA2B1: Inclusion body myopathy with Paget disease of bone and frontotemporal dementia (ORPHA:52430, occasional)
- MT-ND6: MELAS syndrome (OMIM:540000)
- MLX: Takayasu arteritis (ORPHA:3287, occasional)
- TNNC1: Familial isolated dilated cardiomyopathy (ORPHA:154, frequent); dilated cardiomyopathy 1Z (OMIM:611879, 6/7)
- CLPB: 3-methylglutaconic aciduria, type VIIB (OMIM:616271, 1/5)
- VPS37D: Williams syndrome (ORPHA:904, occasional)
- MT-TQ: MELAS syndrome (OMIM:540000)
- AGGF1: Capillary-lymphatic-venous malformation with segmental distribution (ORPHA:90308, occasional)
- HAND2: Familial isolated dilated cardiomyopathy (ORPHA:154, frequent)
- MTTP (microsomal triglyceride transfer protein): Abetalipoproteinemia (ORPHA:14, very rare)
- HNRNPA1 (heterogeneous nuclear ribonucleoprotein A1): Inclusion body myopathy with Paget disease of bone and frontotemporal dementia (ORPHA:52430, occasional)
- TMEM70 (transmembrane protein 70): TMEM70-related mitochondrial encephalo-cardio-myopathy (ORPHA:1194, frequent)
- VHL: pheochromocytoma (OMIM:171300); Sporadic pheochromocytoma/secreting paraganglioma (ORPHA:276621, occasional); Hereditary pheochromocytoma-paraganglioma (ORPHA:29072, occasional)
- TAB2: congenital heart defects, multiple types, 2 (OMIM:614980, 1/2)
- SELENON (selenoprotein N): Classic multiminicore myopathy (ORPHA:324604, occasional)
- TNNI3 (troponin I3, cardiac type): Familial isolated dilated cardiomyopathy (ORPHA:154, frequent); dilated cardiomyopathy 2A (OMIM:611880, 2/2); dilated cardiomyopathy 1FF (OMIM:613286, 4/4)
- VCP: Inclusion body myopathy with Paget disease of bone and frontotemporal dementia (ORPHA:52430, occasional)
- TMEM127 (transmembrane protein 127): pheochromocytoma (OMIM:171300); Hereditary pheochromocytoma-paraganglioma (ORPHA:29072, occasional)
- MST1: Primary sclerosing cholangitis (ORPHA:171, occasional)
- FH: Hereditary pheochromocytoma-paraganglioma (ORPHA:29072, occasional)
- WRN (WRN RecQ like helicase): Werner syndrome (ORPHA:902, frequent)
- TCAP: Familial isolated dilated cardiomyopathy (ORPHA:154, frequent)
- FHL2: Familial isolated dilated cardiomyopathy (ORPHA:154, frequent)
- EFEMP2: Autosomal recessive cutis laxa type 1 (ORPHA:90349, frequent)
- FKTN (fukutin): Familial isolated dilated cardiomyopathy (ORPHA:154, frequent)
- MT-ND5: MELAS syndrome (OMIM:540000)
- NCF1: Williams syndrome (ORPHA:904, occasional)
- MT-TH: MELAS syndrome (OMIM:540000)
- GET3: Familial isolated dilated cardiomyopathy (ORPHA:154, frequent)
- PNPLA2: Neutral lipid storage disease with myopathy (ORPHA:98908, occasional)
- CP: Aceruloplasminemia (ORPHA:48818, occasional)
- MYH6: Familial isolated dilated cardiomyopathy (ORPHA:154, frequent); hypertrophic cardiomyopathy 1 (OMIM:192600); Atrial septal defect, ostium secundum type (ORPHA:99103, occasional); 2 more
- NAXD: NAD(P)HX dehydratase deficiency (ORPHA:555402, occasional)
- NEXN: Familial isolated dilated cardiomyopathy (ORPHA:154, frequent); autosomal recessive dilated cardiomyopathy 2M (OMIM:621261, 1/2)
- ELN: Williams syndrome (ORPHA:904, occasional); Autosomal dominant cutis laxa (ORPHA:90348, occasional); cutis laxa, autosomal dominant 1 (OMIM:123700, 1/3)
- MYZAP (myocardial zonula adherens protein): cardiomyopathy, dilated, 2K (OMIM:620894, 1/1)
- AP1S3 (adaptor related protein complex 1 subunit sigma 3): Generalized pustular psoriasis (ORPHA:247353, very rare)
- TNNT2: Familial isolated dilated cardiomyopathy (ORPHA:154, frequent); dilated cardiomyopathy 1D (OMIM:601494, 19/32)
- TAF1A: Familial isolated dilated cardiomyopathy (ORPHA:154, frequent)
- LRPPRC: Congenital lactic acidosis, Saguenay-Lac-Saint-Jean type (ORPHA:70472, occasional)
- PTEN: Segmental outgrowth-lipomatosis-arteriovenous malformation-epidermal nevus syndrome (ORPHA:137608, occasional)
- TAFAZZIN: Familial isolated dilated cardiomyopathy (ORPHA:154, frequent); Barth syndrome (OMIM:302060)
- IDS: mucopolysaccharidosis type 2 (OMIM:309900)
- KCNJ5: long QT syndrome 13 (OMIM:613485, 3/9)
- HBA2 (hemoglobin subunit alpha 2): Hemoglobin Bart's fetalis syndrome (ORPHA:163596, very frequent)
- ALMS1: Alstrom syndrome (OMIM:203800); Alström syndrome (ORPHA:64, occasional)
- TUBB: Multiple benign circumferential skin creases on limbs (ORPHA:2505, occasional)
- MT-TW: MELAS syndrome (OMIM:540000)
- TF: atransferrinemia (OMIM:209300)
- DNAJC19: 3-methylglutaconic aciduria type 5 (OMIM:610198)
- RFC2: Williams syndrome (ORPHA:904, occasional)
- TPM1: Familial isolated dilated cardiomyopathy (ORPHA:154, frequent); dilated cardiomyopathy 1Y (OMIM:611878, 6/12)
- HADHA: Mitochondrial trifunctional protein deficiency (ORPHA:746, frequent); mitochondrial trifunctional protein deficiency 1 (OMIM:609015)
- SDHAF2: Hereditary pheochromocytoma-paraganglioma (ORPHA:29072, occasional)
- DOHH: neurodevelopmental disorder with microcephaly, cerebral atrophy, and visual impairment (OMIM:620066, 1/5)
- TET2: Acquired idiopathic sideroblastic anemia (ORPHA:75564, very rare)
- CSRP3: Familial isolated dilated cardiomyopathy (ORPHA:154, frequent); dilated cardiomyopathy 1M (OMIM:607482, 8/10)
- RBM20: Familial isolated dilated cardiomyopathy (ORPHA:154, frequent)
- HJV: hemochromatosis type 2A (OMIM:602390)
- JUP: Naxos disease (OMIM:601214); Naxos disease (ORPHA:34217, frequent)
- IL36RN: Generalized pustular psoriasis (ORPHA:247353, very rare)
- ACTN2: Familial isolated dilated cardiomyopathy (ORPHA:154, frequent); myopathy, congenital, with structured cores and z-line abnormalities (OMIM:618654, 1/2)
- CLIP2: Williams syndrome (ORPHA:904, occasional)
- SDHC: Hereditary pheochromocytoma-paraganglioma (ORPHA:29072, occasional)
- DTNA: left ventricular noncompaction 1 (OMIM:604169)
- SLC22A5: systemic primary carnitine deficiency disease (OMIM:212140)
- FBN1: Weill-Marchesani syndrome 2, dominant (OMIM:608328, 1/1); Marfan syndrome (OMIM:154700)
- HFE: Symptomatic form of HFE-related hemochromatosis (ORPHA:465508, occasional); hemochromatosis type 1 (OMIM:235200)
- GTF2I: Williams syndrome (ORPHA:904, occasional)
- COG7: COG7-congenital disorder of glycosylation (OMIM:608779, 1/2)
- EPAS1 (endothelial PAS domain protein 1): Sporadic pheochromocytoma/secreting paraganglioma (ORPHA:276621, occasional)
- KCTD1: scalp-ear-nipple syndrome (OMIM:181270, 1/17)
- CCN2: Diffuse cutaneous systemic sclerosis (ORPHA:220393, occasional)
- IARS2: Leigh syndrome (ORPHA:506, occasional)
- HBA1: Hemoglobin Bart's fetalis syndrome (ORPHA:163596, very frequent)
- MDH2: Hereditary pheochromocytoma-paraganglioma (ORPHA:29072, occasional)
- GNA11 (G protein subunit alpha 11): Autosomal dominant hypocalcemia (ORPHA:428, occasional)
- MAX: pheochromocytoma (OMIM:171300); Hereditary pheochromocytoma-paraganglioma (ORPHA:29072, occasional)
- EIF4H: Williams syndrome (ORPHA:904, occasional)
- RAB3GAP2: Martsolf syndrome 1 (OMIM:212720)
- LAMA4: Familial isolated dilated cardiomyopathy (ORPHA:154, frequent)
- BCHE: Hereditary butyrylcholinesterase deficiency (ORPHA:132, very rare)
- TBX20: Atrial septal defect, ostium secundum type (ORPHA:99103, occasional)
- MAPRE2: Multiple benign circumferential skin creases on limbs (ORPHA:2505, occasional)
- SLC19A2: Thiamine-responsive megaloblastic anemia syndrome (ORPHA:49827, occasional)
- STX1A: Williams syndrome (ORPHA:904, occasional)
- ACAD9: Acyl-CoA dehydrogenase 9 deficiency (ORPHA:99901, frequent); acyl-CoA dehydrogenase 9 deficiency (OMIM:611126)
- NDUFB11: mitochondrial complex I deficiency, nuclear type 30 (OMIM:301021, 1/1)
- MT-TF (mitochondrially encoded tRNA phenylalanine): MELAS syndrome (OMIM:540000)
- GATAD1: Familial isolated dilated cardiomyopathy (ORPHA:154, frequent); dilated cardiomyopathy 2B (OMIM:614672, 2/2)
- AARS2 (alanyl-tRNA synthetase 2, mitochondrial): combined oxidative phosphorylation defect type 8 (OMIM:614096, 1/2)
- DOLK: Familial isolated dilated cardiomyopathy (ORPHA:154, frequent); DK1-CDG (ORPHA:91131, frequent)
- SLC2A10: Arterial tortuosity syndrome (ORPHA:3342, very frequent)
- GDF2: Hereditary hemorrhagic telangiectasia (ORPHA:774, occasional)
- PPCS: Familial isolated dilated cardiomyopathy (ORPHA:154, frequent)
- PLOD1: Ehlers-Danlos syndrome, kyphoscoliotic type 1 (OMIM:225400); Kyphoscoliotic Ehlers-Danlos syndrome due to lysyl hydroxylase 1 deficiency (ORPHA:1900, very rare)
- TXNRD2: Familial isolated dilated cardiomyopathy (ORPHA:154, frequent)
- ACVRL1: Hereditary hemorrhagic telangiectasia (ORPHA:774, occasional)
- RRAGD (Ras related GTP binding D): Kidney tubulopathy-dilated cardiomyopathy syndrome (ORPHA:73224, frequent)
- SLC25A26: combined oxidative phosphorylation deficiency 28 (OMIM:616794)
- DST: congenital myopathy 29 (OMIM:621510, 1/6)
- SCO1: mitochondrial complex IV deficiency, nuclear type 4 (OMIM:619048, 1/1)
- COX16: mitochondrial complex IV deficiency, nuclear type 22 (OMIM:619355, 1/2)
- PPARG: PPARG-related familial partial lipodystrophy (ORPHA:79083, occasional)
- ALDH18A1 (aldehyde dehydrogenase 18 family member A1): Autosomal dominant cutis laxa (ORPHA:90348, occasional)
- GPR35: Primary sclerosing cholangitis (ORPHA:171, occasional)
- MT-CYB: MELAS syndrome (OMIM:540000); Histiocytoid cardiomyopathy (ORPHA:137675, occasional)
- DSP: Familial isolated dilated cardiomyopathy (ORPHA:154, frequent); Carvajal syndrome (ORPHA:65282, occasional); arrhythmogenic right ventricular dysplasia 8 (OMIM:607450, 1/11); 1 more
- ENPP1: arterial calcification, generalized, of infancy, 1 (OMIM:208000, 1/2)
- PSMB8: proteasome-associated autoinflammatory syndrome 1 (OMIM:256040)
- DLST: Hereditary pheochromocytoma-paraganglioma (ORPHA:29072, occasional)
- MYL3 (myosin light chain 3): hypertrophic cardiomyopathy 8 (OMIM:608751, occasional)
- SLC25A11: Hereditary pheochromocytoma-paraganglioma (ORPHA:29072, occasional)
- CAP2: Familial isolated dilated cardiomyopathy (ORPHA:154, frequent)
- IL6ST: Stuve-Wiedemann syndrome 2 (OMIM:619751, 1/3)
- MYD88: Waldenström macroglobulinemia (ORPHA:33226, occasional)
- TLL1: Atrial septal defect, ostium primum type (ORPHA:99106, occasional); Atrial septal defect, ostium secundum type (ORPHA:99103, occasional)
- MT-CO1: MELAS syndrome (OMIM:540000)
- VEZF1: Familial isolated dilated cardiomyopathy (ORPHA:154, frequent); cardiomyopathy, dilated, 100 (OMIM:620247, 3/8)
- FXN: Friedreich ataxia 1 (OMIM:229300); Friedreich ataxia 2 (OMIM:601992)
- RAF1: Familial isolated dilated cardiomyopathy (ORPHA:154, frequent); dilated cardiomyopathy 1NN (OMIM:615916, 10/10)
- METTL27: Williams syndrome (ORPHA:904, occasional)
- ELAC2: combined oxidative phosphorylation defect type 17 (OMIM:615440, 3/5)
- NRAP: Familial isolated dilated cardiomyopathy (ORPHA:154, frequent); dilated cardiomopathy 2N (OMIM:621595, 4/4)
- CDH23: TSH-secreting pituitary adenoma (ORPHA:91347, occasional)
- ABCC9: Familial isolated dilated cardiomyopathy (ORPHA:154, frequent); dilated cardiomyopathy 1O (OMIM:608569, 3/3)
- RET: pheochromocytoma (OMIM:171300); Sporadic pheochromocytoma/secreting paraganglioma (ORPHA:276621, occasional); Hereditary pheochromocytoma-paraganglioma (ORPHA:29072, occasional)
- LDB3: Familial isolated dilated cardiomyopathy (ORPHA:154, frequent); cardiomyopathy, dilated, 2l (OMIM:621237, 1/1); dilated cardiomyopathy 1C (OMIM:601493)
- TRPM4: Hereditary progressive cardiac conduction defect (ORPHA:871, frequent)
- LTBP1: Autosomal recessive cutis laxa type 1 (ORPHA:90349, frequent)
- TPI1: triosephosphate isomerase deficiency (OMIM:615512)
- LIMK1: Williams syndrome (ORPHA:904, occasional)
- HAMP: hemochromatosis type 2B (OMIM:613313)
- DES: Familial isolated dilated cardiomyopathy (ORPHA:154, frequent); dilated cardiomyopathy 1I (OMIM:604765, 2/4); Desminopathy (ORPHA:98909, frequent)
- PHYH: adult Refsum disease (OMIM:266500)
- ATP5F1A: combined oxidative phosphorylation deficiency 22 (OMIM:616045, 1/2)
- FLII (FLII actin remodeling protein): cardiomyopathy, dilated, 2j (OMIM:620635, 2/3)
- AFF4: Cognitive impairment-coarse facies-heart defects-obesity-pulmonary involvement-short stature-skeletal dysplasia syndrome (ORPHA:444077, occasional)
- GTF2IRD1: Williams syndrome (ORPHA:904, occasional)
- NPPA: Isolated atrial standstill (ORPHA:1344, occasional)
- MT-CO2: MELAS syndrome (OMIM:540000)
- CAV3: hypertrophic cardiomyopathy 1 (OMIM:192600)
- IRF5: Diffuse cutaneous systemic sclerosis (ORPHA:220393, occasional)
- NDUFAF1: mitochondrial complex I deficiency, nuclear type 11 (OMIM:618234, 1/1)
- TFAM: mitochondrial DNA depletion syndrome 15 (hepatocerebral type) (OMIM:617156, 1/2)
- DNAJC30 (DnaJ heat shock protein family (Hsp40) member C30): Williams syndrome (ORPHA:904, occasional)
- SMAD4: Hereditary hemorrhagic telangiectasia (ORPHA:774, occasional)
- MT-ND1: MELAS syndrome (OMIM:540000)
- SGCD: Familial isolated dilated cardiomyopathy (ORPHA:154, frequent); dilated cardiomyopathy 1L (OMIM:606685, 7/7)
- MYSM1: Congenital progressive bone marrow failure-B-cell immunodeficiency-skeletal dysplasia syndrome (ORPHA:508542, frequent)
- LMOD2: Familial isolated dilated cardiomyopathy (ORPHA:154, frequent)
- ANKRD1: Familial isolated dilated cardiomyopathy (ORPHA:154, frequent)
- EPG5: Vici syndrome (OMIM:242840)
- XYLT2: autosomal recessive inherited pseudoxanthoma elasticum (OMIM:264800, very rare)
- AMOTL1: craniofaciocardiohepatic syndrome (OMIM:621192, 1/1)
- BMP6 (bone morphogenetic protein 6): Symptomatic form of HFE-related hemochromatosis (ORPHA:465508, occasional)
- TTR: ATTRV122I amyloidosis (ORPHA:85451, occasional)
- FBLN5: Autosomal dominant cutis laxa (ORPHA:90348, occasional); Autosomal recessive cutis laxa type 1 (ORPHA:90349, frequent)
- SMARCAL1: Schimke immuno-osseous dysplasia (ORPHA:1830, occasional)
- CCR6: Diffuse cutaneous systemic sclerosis (ORPHA:220393, occasional)
- SOX17: primary pulmonary hypertension 7 (OMIM:621248, 21/21)
- RFC4: Morimoto-Ryu-Malicdan neuromuscular syndrome (OMIM:621010, 2/2)
- LAMP2: Danon disease (OMIM:300257, 2/2)
- GNPTAB: mucolipidosis type II (OMIM:252500); Mucolipidosis type III alpha/beta (ORPHA:423461, occasional)
- KIF1B: pheochromocytoma (OMIM:171300); Hereditary pheochromocytoma-paraganglioma (ORPHA:29072, occasional)
- RPS19: Diamond-Blackfan anemia 1 (OMIM:105650)
- HLA-B: Takayasu arteritis (ORPHA:3287, occasional)
- VPS33A (VPS33A core subunit of CORVET and HOPS complexes): mucopolysaccharidosis-plus syndrome (OMIM:617303, 11/13); Mucopolysaccharidosis-like syndrome with congenital heart defects and hematopoietic disorders (ORPHA:505248, frequent)
- MYPN: Familial isolated dilated cardiomyopathy (ORPHA:154, frequent); dilated cardiomyopathy 1KK (OMIM:615248, 5/11)
- CITED2: Atrial septal defect, sinus venosus type (ORPHA:99105, very rare); Atrial septal defect, ostium secundum type (ORPHA:99103, occasional)
- MRPL39: combined oxidative phosphorylation deficiency 59 (OMIM:620646, 1/3)
- SLC17A5: free sialic acid storage disease, infantile form (OMIM:269920)
- TMEM270: Williams syndrome (ORPHA:904, occasional)
- MYH7: Familial isolated dilated cardiomyopathy (ORPHA:154, frequent); Ebstein malformation of the tricuspid valve (ORPHA:1880, occasional); dilated cardiomyopathy 1S (OMIM:613426, 16/42); 3 more
- CAV1: Diffuse cutaneous systemic sclerosis (ORPHA:220393, occasional)
- PPA2: sudden cardiac failure, infantile (OMIM:617222)
- ADAMTSL2 (ADAMTS like 2): geleophysic dysplasia 1 (OMIM:231050)
- GLA (galactosidase alpha): Fabry disease (OMIM:301500); Fabry disease (ORPHA:324, very frequent)
- MT-TC: MELAS syndrome (OMIM:540000)
- CLIC2: X-linked intellectual disability-cardiomegaly-congestive heart failure syndrome (ORPHA:324410, frequent)
- TRIM63: hypertrophic cardiomyopathy 31 (OMIM:621270, 1/1)
- APOA1: (OMIM:620657, 5/5)
- GTF2IRD2: Williams syndrome (ORPHA:904, occasional)
- TMPO: Familial isolated dilated cardiomyopathy (ORPHA:154, frequent)
- TMEM43: arrhythmogenic right ventricular dysplasia 5 (OMIM:604400)
- MT-TS1: MELAS syndrome (OMIM:540000)
- JPH2: Familial isolated dilated cardiomyopathy (ORPHA:154, frequent)
- TTN: Familial isolated dilated cardiomyopathy (ORPHA:154, frequent); early-onset myopathy with fatal cardiomyopathy (OMIM:611705, 1/4); Classic multiminicore myopathy (ORPHA:324604, occasional); 1 more

Genes in whose patients this phenotype was looked for and not seen (3):
- RBM20 : dilated cardiomyopathy 1DD (OMIM:613172, 0/5)
- RNU6ATAC (RNA, U6atac small nuclear): Mendez-Johnson immunoneurologic syndrome (OMIM:621585, 0/1)
- SCO2 : myopia 6 (OMIM:608908, 0/6)

Further genes annotated to more specific terms (6):
- RYR1 (ryanodine receptor 1)
- RASA1 (RAS p21 protein activator 1)
- SLC25A3 (solute carrier family 25 member 3)
- HBB (hemoglobin subunit beta)
- CACNA1S (calcium voltage-gated channel subunit alpha1 S)
- GAA (alpha glucosidase)

Identifier: HP:0001635
Synonyms: Cardiac failure; Cardiac failures; Cardiac insufficiency; CHF; Chronic heart failure; Heart failure
Parent terms: is a Abnormal cardiovascular system physiology
Child terms with annotated genes: High-output congestive heart failure (5); Low-output congestive heart failure (4)
